response to light stimulus
Dictyostelium discoideum, Gene Ontology annotations

Any process that results in a change in state or activity of a cell or an organism (in terms of movement, secretion, enzyme production, gene expression, etc.) as a result of a light stimulus, electromagnetic radiation of wavelengths classified as infrared, visible or ultraviolet light.

Identifier: GO:0009416
Parent terms: is a response to radiation
Child terms with annotated genes: response to UV (21); response to light intensity (13); photoperiodism (2); phototaxis (45); cellular response to light stimulus (5)
Aspect: biological process
Evidence codes: IDA direct assay

Genes annotated directly (7):
- dscA-2 (discoidin I, A chain): acts upstream of or within, IDA PMID:40256268
- dscC-1 (discoidin I, C chain and B chain): acts upstream of or within, IDA PMID:40256268
- dscC-2 (discoidin I, C chain and B chain): acts upstream of or within, IDA PMID:40256268
- dscA-1 (discoidin I, A chain): acts upstream of or within, IDA PMID:40256268
- dicB (discoidin-inducing complex protein): acts upstream of or within, IDA PMID:40256268
- dscD-2 (discoidin I, D chain): acts upstream of or within, IDA PMID:40256268
- dscD-1 (discoidin I, D chain): acts upstream of or within, IDA PMID:40256268

Further genes annotated to more specific terms (78):
- abpC (actin binding protein)
- acaA (adenylate cyclase)
- acrA (adenylate cyclase)
- act1 (hypothetical protein)
- act10 (hypothetical protein)
- act11 (hypothetical protein)
- act12 (hypothetical protein)
- act13 (hypothetical protein)
- act14 (hypothetical protein)
- act15 (hypothetical protein)
- act16 (hypothetical protein)
- act19 (hypothetical protein)
- act2 (hypothetical protein)
- act20 (hypothetical protein)
- act21 (hypothetical protein)
- act4 (hypothetical protein)
- act5 (hypothetical protein)
- act6 (hypothetical protein)
- act7 (hypothetical protein)
- act8 (hypothetical protein)
- act9 (hypothetical protein)
- adprt1A (NAD+ ADP-ribosyltransferase)
- adprt1B (NAD+ ADP-ribosyltransferase)
- adprt4 (BRCT domain-containing protein)
- atg9 (autophagy protein 9)
- carA-1 (G-protein-coupled receptor)
- carA-2 (G-protein-coupled receptor)
- carB (G-protein-coupled receptor)
- cpnA (copine A)
- csaA (cell adhesion molecule)
- ctnA (component of the counting factor complex)
- DDB_G0268698 (hypothetical protein)
- DDB_G0268826 (hypothetical protein)
- DDB_G0272486 (Arf guanyl-nucleotide exchange factor)
- DDB_G0274743 (MIZ-type zinc finger-containing protein)
- DDB_G0279231 (hypothetical protein)
- DDB_G0281991 (hypothetical protein)
- DDB_G0283453 (hypothetical protein)
- DDB_G0283983 (filamin/ABP280 repeat-containing protein)
- DDB_G0287769 (hypothetical protein)
- DDB_G0287823 (hypothetical protein)
- DDB_G0290985 (hypothetical protein)
- DDB_G0294609 (hypothetical protein)
- ecmA (extracellular matrix protein ST430)
- ecmB (extracellular matrix protein ST310)
- ecmF (cellulose-binding domain-containing protein)
- ercc1 (DNA excision repair protein 1)
- fip-1 (filament-interacting protein)
- fip-2 (filament-interacting protein)
- forF (actin binding protein)
- frmA (FERM domain-containing protein)
- gbfA (G-box binding factor)
- gefE (Ras guanine nucleotide exchange factor)
- gefL (Ras guanine nucleotide exchange factor)
- gnrA (gelsolin-related protein)
- H3b (histone H3)
- H3c (histone H3)
- hspA (chaperonin 60)
- mgp1 (Cdc15/Fes/CIP4 domain-containing protein)
- mgp2 (Cdc15/Fes/CIP4 domain-containing protein)
- midA (DUF185 family protein)
- napA (component of SCAR regulatory complex)
- racL (Rho GTPase)
- rasD (Ras GTPase)
- regA (cAMP phosphodiesterase)
- repB (transcription factor IIH subunit)
- roco4 (ROCO family protein kinase)
- sdhA (complex II, flavoprotein subunit)
- sglA (S1P lyase)
- snfA (AMP-activated protein kinase alpha subunit)
- sodB (superoxide dismutase)
- sodD (superoxide dismutase)
- srfA (MADS-box transcription factor)
- staA (cellulose-binding domain-containing protein)
- tgrC1 (IPT/TIG domain-containing protein)
- u2af1 (CCHC-type zinc finger-containing protein)
- vilA (hypothetical protein)
- yakA (DYRK family protein kinase)
